Gene set: Medial amygdalar nucleus, posteroventral part
Species: Mus musculus (genes given as human orthologs)
Database: Harmonizome dataset Allen Brain Atlas Adult Mouse Brain Tissue Gene Expression Profiles
Set type: tissue
Association: gene-tissue associations by differential expression of gene across tissues
Measurement: gene expression by in situ hybridization

High expression (1275):
TTK, IFI35, PEA15, MAEL, APBA2, NUP160, ST3GAL1, HNRNPC, SPEM1, GNAZ, SLC25A23, NUAK1, TENT4B, SUN5, SON, TMEM116, EFTUD2, GCGR, ANKRD10, RAB11FIP3, SYN2, GAL3ST4, TDRD3, HINFP, CHMP4C,
TRHR, SYT17, KPNA4, UBXN2A, RAD54L2, CBL, VIL1, DBN1, ENAM, YEATS2, CNFN, EIF4A3, CCKAR, SFSWAP, CORT, EPPIN-WFDC6, C11orf58, CMTM4, LRCH4, COPS8, IL17D, TOMM6, ARHGAP45, C11orf65, NR1I3,
SLC22A12, PDE6H, RPL21, KCTD11, PCK1, KHDRBS1, GMNN, UNC5A, TMEM82, FHIP1A, ABTB1, KLHL10, HAS1, FAM241B, ADCY6, ZNF14, RSL24D1, NPTX1, ODAPH, GPC6, CCDC59, UNC5D, HDGF, PRRC2B, PCDHB14,
LGALS4, POPDC1, THBS3, UMPS, CENPT, ITGB3BP, REC114, IL2RG, MCM3AP, CSNK1G1, NT5C3B, YIPF4, COMMD5, BRINP3, RTBDN, BAMBI, PSMC3IP, NCAM2, ASB6, KCNQ1, RAD54B, FCSK, DPM1, AFG1L, TRAPPC12,
RYR2, KCNE4, PPAT, IGSF8, NECTIN1, LIME1, GPRIN1, CYB5D2, TIFAB, ZGPAT, FBXO8, CCNB3, CPNE6, CPNE2, MARCKSL1, PDE6A, MTSS2, RAB3GAP2, CD3E, TCF7L1, TENM4, EGLN2, PNLIP, FFAR2, PTPRE,
E2F2, SPIDR, SNAPC4, ILF2, PNCK, NOXA1, GINS4, MOV10, SEPTIN14, GSTZ1, YLPM1, CHMP1A, DHCR7, TSGA10IP, RSPO4, MCM5, SMARCA2, MTERF1, GABRA3, SLC1A4, DBR1, TMA16, ATP5IF1, ANKRD26, FLAD1,
RALGPS2, RSPO3, BTG3, SGCE, TXNDC9, SMG9, TWSG1, PXN, B3GALT4, BTN2A2, PISD, MTFP1, UGDH, FANCI, DEUP1, REEP6, OPN1LW, GPN2, SCLY, RAB27A, RBM8A, GTF2H1, CRLF2, SLC13A5, VRK2,
SLC22A24, ENTPD1, ATP1A1, SYCN, SEPTIN6, HNRNPU, GNAT2, CTDSPL2, RAG1, MACC1, RIOK3, ALDH3B1, CCDC42, NCOA1, ELMO2, POMK, DHRS4, DPEP2, KIFC1, PICK1, PCGF6, KRT79, CARM1, TRMT2A, SPTBN4,
IL17RD, JPT2, CSF2RA, KCNC4, CBR3, GALR3, MARCHF6, TIA1, FBXL6, INHA, ARGLU1, CCDC122, CCRL2, ADCY4, FRRS1, PPP2CA, SLC16A14, PIP5K1B, ASCC2, SLC25A22, HMOX2, ADCY9, MICAL2, AADAC, NSUN3,
SLC25A32, ZSWIM1, UPF1, ZNG1A, AZI2, GABRB1, PLXNC1, GTF2E2, RPL7, ZNF770, CD200R1, TWF1, HAND1, SPTLC1, GJA5, GDF7, RAD51AP1, TRIM68, NOB1, MPI, CHSY1, PTGER4, TUBGCP2, TAP2, CUL1,
FZD3, OR6B1, RNPEPL1, TCF12, RBBP9, PDCD4, TRPC6, CHST1, ZNF354A, SLC2A3, LENEP, AURKB, TCEA3, CCIN, NUP43, LHX2, NANP, IL40, PELO, LIPH, FCGR2A, SLC16A13, PRNP, COL6A2, PIK3R5,
HLCS, LRRN2, ERLIN1, ARF5, STC1, SERPINA6, LTBP4, EIF4ENIF1, KPRP, NANS, GLT8D2, PLIN5, SMPD4, BCL2L12, PLEKHA1, TOR1B, SH2B1, TNS4, PRKCE, ZPR1, LAMC1, OMA1, SNRPA1, RAPGEF4, PIK3C2A,
KDF1, MTHFD2, LY6H, PHF23, FEM1A, EPX, MOGAT2, SH3RF3, PAK3, FKBP1A, CD300LB, DNAJC10, RAB11FIP2, PSMD10, SENP8, DNAJC16, HNMT, FAM162B, GDPD3, CSMD3, AK1, MAT2A, ZNF366, ELOF1, CELF3,
SMIM8, ZBTB12, DCAF17, NEO1, GOLT1B, FAT4, PABPC1, LCK, MACROD1, RAP1GAP2, FBXO25, ANKRD65, SORBS2, SDC3, AP1S2, GPR85, DAB1, MISP, SLC35D3, FKBP10, ANAPC5, RAB3GAP1, FLI1, CBX5, TRIM24,
SLC34A2, ZNF706, ZCCHC8, MEST, HSF1, ILF3, SLC34A3, CMTM7, KIDINS220, UGT2B10, CD2, ADAMTS13, S100G, SACK1C, RHOU, MTMR6, JPH4, MEP1A, ADAM7, GTF2A2, HSPA1L, SNORC, CTNNAL1, LPIN3, NOAZFP,
ACVR2A, SIX1, TGS1, GPRASP1, UGGT2, ROGDI, MED1, CHEK1, SLC19A2, RPS7, MRPL27, NR2F1, EIF4G1, SPINK1, CLK4, SMIM3, TRH, PAPOLA, SPACA3, RGCC, TMLHE, CIMAP1C, NELL2, SCP2, MOXD1,
RBKS, KNG1, CLIP1, PIAS4, SLC45A2, CSPG4, MAGT1, QPCT, GET4, HSF2, CLDN18, EPS8L1, MUC15, KLHL5, TRAFD1, APBB1IP, WAC, RFX3, C1QTNF2, GJB2, FEM1B, ZHX2, METAP2, IREB2, MTMR10,
TADA1, SDAD1, C1QB, PHF21A, ADORA2B, KCTD4, HIRIP3, DPEP1, NGRN, IRAK1, FKBP14, ZMYND11, TMEM213, BCLAF1, DSG1, FBXO36, NKIRAS2, LCN2, KYNU, FBP2, CILK1, NCK1, MCRS1, TMEM100, ZNF334,
PABIR1, ARHGAP30, ENOX1, LIPI, RAB3D, ANKS4B, CABYR, RTN4RL1, CD38, RBCK1, MICU2, TSPAN33, TEAD2, CD79B, HRAS, MANSC4, SLAMF9, OLFML3, GSTM4, LSM12, SOBP, IAPP, ECM1, EIF3C, SIN3B,
EXOC6, ACTR2, MCEE, GRIK5, ALDOB, KIF18A, C19orf25, EFNA3, HAUS8, CLDN6, TLR6, C1orf35, IFT56, ZMIZ1, NLRP2, ELP2, CPD, GALNT11, TSPOAP1, OR2V2, SSR3, NPY2R, SLC4A10, NUSAP1, ANTXR2,
MYO1G, FLT3LG, CCNB1, MAGEB16, TFEC, INTS4, TMEM128, BMP2, PGBDF, ATG4A, MRM2, CERS6, ZDHHC13, EEFSEC, PHF12, HNRNPK, C12orf57, BTBD9, DCSTAMP, DHX30, COMMD10, KDM8, OR4D6, ALDH6A1, ERLEC1,
RRP36, FNDC3B, CCDC51, CDKN2C, AHRR, GPR171, CD163, PEX5, GRAMD1A, SMARCD3, CNBD2, CLCA1, TCP1, SH3PXD2B, IL31RA, APBA3, KLHL31, SYNGAP1, UNG, PLSCR3, PAOX, PCDHB3, PARD6G, ARV1, SLC19A3,
GPS1, HDAC1, MPDZ, CLSPN, BAZ1B, NFU1, RCL1, RBM46, MSR1, PDLIM1, AIFM1, SLPI, DSN1, KANSL1, WBP4, MS4A7, C2CD5, SLC16A2, CCNB2, AK2, SERTM1, MOCOS, F10, PEX3, STC2,
ASPRV1, SPDEF, TEKT3, TMEM219, LMBR1L, AKAP11, RFC3, OTX1, OR2T6, SLC26A8, BOLL, RPRM, TRMT5, HNF1B, SNX20, DERL1, ZNF623, PBX2, BNIP2, CDH13, AMZ2, COL23A1, SPATA13, PRR12, FOXL1,
ZNF394, TGFBR1, PPP6R3, KIRREL3, LUC7L, PRR14, EIF3A, POLR3H, KPTN, LRRC45, TPP1, RIOK2, ARHGAP1, NOL11, SDHAF2, NCKAP1L, TRAM2, VWA2, C3orf52, BHLHA15, APOBEC3B, TASP1, RASGEF1A, SMPD2, SYT13,
SHCBP1L, ZMYND8, CHST11, ADAMTS16, YWHAG, CDK20, RMI1, SERPING1, BCL9L, SNCB, TMCC3, CCDC106, AK5, CA4, TMEM218, TTLL3, CLEC11A, IZUMO3, TBX10, PLPP2, SESN3, ARTN, DDX39B, MEF2A, AVEN,
SLC18A1, CLTRN, ABCB11, PDSS1, ARHGAP4, SEPTIN5, NRM, RNF167, TRPC7, INMT, NXPE2, DEPP1, ENTR1, FOXH1, MATN1, TOMM34, GRIA1, PDXP, ARHGAP6, CNTN1, KCTD6, PRPF3, PIGN, ARR3, EMID1,
EMD, UNC119, EIF2B1, ZBTB39, GNGT2, ISX, KMT5C, NUP88, ERC2, FGL2, MTCL3, SMYD5, CNOT1, PRKCZ, RCC1L, PCDH17, HOXD9, CTRL, USP24, PER2, IL25, LUM, GNG7, ZNF362, EMP3,
STN1, PPP2R5B, CLIP4, NFIB, MACIR, TMEM9, GABBR1, POLE, SOFU1, SEZ6L, MRGPRX1, LRRC42, SFPQ, PCMTD2, TWNK, MED27, KCTD16, HESX1, EEF2KMT, VPS26B, GBA1, FUT7, ZFYVE19, VWA1, PRIM1,
RHEBL1, FCMR, GIGYF2, LAPTM5, APOA1, CARNS1, ITM2C, ALDH18A1, NFXL1, TAF6L, ADD2, SNRNP70, CENPF, MYOC, NLE1, CMBL, GRHL1, ERGIC1, PLA2G2C, SLC15A2, ABHD5, ATXN7, PRR15L, SPNS2, PLAT,
JADE1, IL17A, DISC1, ANGPT2, PTGES3L, S100A3, ADH7, UBAC1, TRADD, MTG2, CHAD, TTC4, SORBS1, PROZ, HDAC9, DND1, TCEAL9, SLC29A3, SCN5A, TNFRSF18, UCP2, NUDT7, RNF213, SLC25A43, RRS1,
TRIB3, ANKMY2, RIPOR3, TRAM1, AP2S1, FIZ1, TDRD9, FHL5, RNPC3, PAGR1, RNF24, EYA2, NHSL1, CFAP206, NPHS2, NSUN2, ALAS1, PAH, TRMT1, FGD4, FOSL2, DNAJC24, FAM90A1, CABIN1, COMMD8,
PKN2, IFNAR1, CHRNA7, ACAP3, ABHD16A, POC1A, PADI6, MRPS34, PRX, ARF4, RPS15A, MICU1, LMO1, SEMA4D, GSDMA, KLHL3, TMEM144, BRINP2, TBC1D10A, HMG20B, PRELID3B, CATSPER3, NUP35, MAPK3, VN1R4,
DPYD, D2HGDH, MRPL36, ACTN1, AFG3L2, SACK1F, RBPMS, NOP16, ACOT8, HNF4G, FBXO43, ANKRD44, FAM89B, FHL1, OTULINL, GSTCD, WDR47, TERT, LIMA1, PIP5K1A, GLCE, POLD2, SLC17A4, GALK1, VASH1,
IFT27, NMI, SMOC1, SSTR1, PTPRS, ISLR2, PTPRN, MMP28, EMCN, GP1BB, MAN1A2, TOX3, AZIN1, PLEKHS1, NBEA, MATN4, CCDC22, ARL4A, SMC5, KAT2A, FGR, PFAS, CNOT6L, SERPINA10, BCO1,
SLFN5, EARS2, LSAMP, EIF3B, EIPR1, SOCS2, HSD17B2, PLB1, PCDHGA12, FLVCR1, AUTS2, HTATIP2, CSRNP2, RAD54L, MRPL52, B3GALNT1, RAN, CPNE7, WASHC1, ERF, TMC6, ELK1, MAPK8IP2, MRNIP, CDRT4,
HECTD4, AGXT, WDFY1, CRTC1, GLP2R, PLEC, FCRL1, CACNA1C, RIOK1, KCTD13, DLX4, PSAP, CRY2, SLC35F5, TNRC6B, F8, CREB3L3, DDX5, SULT1B1, ANKH, REEP3, CORO1A, ACTRT2, AP1S1, UQCRQ,
H2AC25, CRABP2, F2, PCDH18, BID, BHLHE23, TMPRSS11A, LMTK3, TBC1D10B, PRSS23, ADGRB3, CCNT2, MYH11, EXOSC5, MND1, CASR, DHX57, SLC8A1, FGG, MELTF, DNASE1L3, JUN, HNRNPDL, ZCCHC18, PRND,
AMDHD2, KCTD5, RPL5, EIF4EBP2, CDH9, FBXO16, DOCK2, PHLDA2, COL6A1, MATK, TAPBP, RPL11, MBL2, SLC12A3, GTF2F2, LAIR1, CD177, SPATA2L, FBF1, PRG2, BTG4, PUM3, THYN1, ESM1, PEX6,
MRPS31, CCL24, HECA, CHIA, SIRAL2, PRKG1, RGR, ADAMTS9, CLEC14A, MFNG, PXDN, YIPF5, AGTR1, NEURL1, TMEM39B, NR2C2AP, ZCCHC9, TSPAN13, UNC119B, DCPH1, RNF215, NFIA, SOX14, PELI2, LYPD1,
KDM4B, SLC13A3, RPAP2, TBCB, ITPRIP, TCAF1, UBIAD1, CD96, NT5DC2, SRPX, FKBP6, GATA2, WDR31, AKAP10, ASH1L, TRIR, RPA3, TMEM37, HNRNPL, IL20RA, CLEC7A, ANGEL1, BUB1, EXO5, NDUFV3,
POLR3E, LPAR4, RAB19, CDO1, ZNF777, CNN2, SUGT1, C1orf185, ZC3H12D, DUOXA1, RETN, PFDN2, ZNF438, NIM1K, ZMYM1, PDZK1IP1, PLAC1, CEP63, EFCAB7, CCL28, DENND1A, PLEKHF1, THG1L, CARD11, DNAJB11,
ELOVL3, ATP6V1D, SLC43A1, USP16, CCL19, PTPN13, LMAN2L, HOXA9, SULT1C2, DPM3, CSRNP1, TBPL1, LRRC18, ZNF865, WFIKKN2, MBTD1, TAPBPL, MYCL, EPB41L5, IRF7, VLDLR, LIN28A, PIWIL1, TXK, GPA33,
FANCE, CEP57L1, PDE9A, DICER1, PPFIA2, ROM1, NME4, ADAM29, ERBB4, CIDEA, TIPE3, TIMM17B, DUSP18, MTERF4, ORMDL2, GIN1, PLA2G4A, CENPB, LSM14A, DERA, DUT, MRPL57, CAPRIN2, BAHCC1, EGFR,
NFIL3, CIITA, IL13RA1, VPS4A, MGST2, WNT1, FOXP3, MYBPC2, TAFA3, BMP15, N4BP1, CALHM5, UHRF1, SNCA, CPT1C, RAX, CD226, SAXO2, GPR146, GRIN3B, GPR152, TGFBR2, ARF1, XRCC1, ECT2,
ARHGEF9, RNF130, PRMT7, C1GALT1, SAMD14, POFUT4, CCL2, DMXL2, TMT1B, ZBTB22, CTLA4, IL1B, MYBBP1A, SF3B3, RAB38, HSD3B2, PRDX6, ZNF43, ZFYVE26, PNKP, VSIR, BARHL2, CATSPERG, GPX5, KCNMB3,
HES5, ALDH16A1, SEMA4C, IGSF1, CHD3, NR2E1, SLC23A1, MCM4, TMCO4, APLF, UBD, RRP7A, MGAT1, CSE1L, ERI2, NTMT1, HAUS4, RNF180, PCDH20, SEC23A, PLLP, CYREN, NME3, REEP2, ZBTB18,
RC3H1, ORMDL1, APP, ALX3, ECEL1, ALDH1L2, TBX4, WDR13, LAP3, NCAPH, SUPT5H, RFX1, MS4A1, NOC2L, MANSC1, CRYM, RAMP1, SLC25A24, RASSF9, DMWD, CLEC10A, SSH3, FBXO10, LRIG3, MAP7D3,
ITIH4, TMEM143, EML6, NYX, UQCRC2, TMEM9B, BIRC5, KIAA0040, STK11IP, GNPAT, PRKAG2, CHURC1, FJX1, SLC33A2, BLM, EIF5A, DPY19L2, RASAL1, FKBP9, MAML3, KLK3, TLX3, KRT39, PLA2G2D, GPS2,
CACNA1E, EPO, FGF3, SLC16A10, RPS27L, ITGB8, AP4M1, AVIL, DDIT4L, FYRD1, RPL17, BLOC1S1, UBE2F, PRIMPOL, CMSS1, CDC20, TMEM68, ILKAP, CLIC3, MIP, TES, CRY1, ECM2, FNBP4, CMTM3,
P2RY12, NMT2, UPK1A, FTSJ1, TESPA1, SFT2D2, ANKDD1B, MLC1, CAPNS1, SASS6, COX6B2, RNASE10, RPL19, RREB1, HYAL1, SFI1, HSPB7, PSMB5, ACP2, SAR1A, PRR5, SF3B1, SCN3B, SFXN2, EVA1A

Low expression (339):
SNPH, SPX, ZCCHC3, PHB1, DDX42, MRPL34, CHD9, MED21, VEPH1, ACP6, GHR, GPR180, FHOD3, ZW10, ASPNAT, DEPDC5, PLCXD2, ZNHIT2, EPHA3, TRIM66, OIT3, CHST10, VAMP3, SNRPD3, TMEM33,
GREM1, ZNF519, RALB, USP8, GTF3C4, RRAS2, COX5A, PLAAT1, RPS17, LTC4S, PLEKHG3, IGSF21, PRKAR1B, FN3K, AUH, CNTN3, PLCL1, CRISP1, ZBTB40, ZDHHC9, ANO10, SPATA31G1, MSH5, MARCHF11, NAP1L4,
APOBR, CC2D1B, GPX4, COPS5, KCNK15, ASAP1, STEAP2, TMEM74, MUL1, DDX27, RAB33A, TLE5, NDUFB10, LNPEP, ATP5F1C, PLCH1, RRAGC, AVL9, TSGA10, SERINC4, DNAJC8, TMEM185A, SNX29, ATP6V1H, JRKL,
PAX4, FRMD4B, KAT5, DDX1, DCAF8, CCNDBP1, PSME4, RHOA, KCP, CDK5RAP2, XKR5, TP53I13, DEGS1, SNAPIN, METRN, VPS29, TNFSF14, GGA3, NIPSNAP2, SNX32, CPLX1, PCM1, RNF103, FAM110D, VPS41,
IARS2, C10orf71, SGPL1, RUFY1, SYTL2, ADAMTSL2, SOD1, ACAT2, ACP1, PIKFYVE, SEC24A, ZBTB7A, FAM20C, PSMB1, DNM3, INHBB, NTRK1, PPP2R3C, SLC25A39, TBX3, BCHE, OSGIN2, NDUFB5, DNMT3A, EIF4E2,
TIMM13, PYGB, KCNK7, CKB, ACSS2, NEFL, PDCL3, YES1, GRINA, FRAS1, INSIG2, PSIP1, STX6, ERBB3, NDUFC1, ALDOA, EDN1, LIMS1, NDUFA7, LHFPL6, QTGAL, ADIPOR2, DHDDS, ITFG2, CDH18,
NHS, CLASP2, VPS9D1, LLGL1, SBF1, CHAT, PRKAG1, COG5, ATG3, SLC36A1, AMIGO1, NDUFAF5, ATF7IP2, CCDC28B, IL11RA, CDC42BPB, PMM2, CEP295NL, HAUS2, PDIA6, OR4K2, FBXL17, PSTPIP1, SGO2, YIF1B,
CAPN15, MAP2K4, CFAP52, CREB3, PRPSAP1, NOX1, PHYH, AGMO, HSPA12B, TXN2, NEFH, KCNA1, DBX1, ABCA7, GRIK4, DDX47, UBE2V2, DPYS, ASIC5, GP9, PDCD2, KLHDC8A, CHML, PRRC2C, PARPBP,
FBXO33, DIPK1B, MYRIP, PTCHD1, LAPTM4B, DAXX, AGRN, PDZD7, SUOX, TSPAN11, FNIP2, P2RX4, PSMD7, RASA2, TRIM72, ZNF23, TYW2, HERPUD1, JAKMIP2, LDLRAD4, ZBTB4, PACSIN3, POLR1D, ADPRM, NAF1,
BLOC1S5, FGF18, TNFRSF10A, ARL4D, EEA1, HGS, DNAJC25, CACNG7, FILIP1L, OR5J2, AK3, ACAD9, GLS2, ACLY, FTO, TBL1X, COPS6, PHKG2, LYRM9, PTGES3, NFKBIB, CXCL3, TMEM217, MAEA, HSP90B1,
CD82, SDCBP, DRG1, DDX19A, ACYP2, PSMC6, RAP1GDS1, MOSPD2, OPA1, MGAT5, PCID2, CXXC4, GFUS, ASB5, DCTN1, ARHGAP5, SGK1, RAB22A, HEXIM2, MIA3, TPI1, CYP2F1, KCNJ8, MSANTD4, RASGRP2,
BRD7, KDM5D, ADNP, MAP3K4, SLC22A23, GATAD1, SBK3, KIAA1328, CLPTM1, WBP1, DNTTIP2, QNG1, BACE1, ACSL5, NPEPL1, CPTP, G6PD, ARFGEF3, ACSL3, BATF2, TTPAL, STRN3, SYT15, ZMAT3, LRRC10B,
SUCLG1, BMP4, KXD1, SHCBP1, GORASP2, CCDC154, ASTN2, SNX5, C9orf50, MED18, HSD17B12, GNB3, ATP5MJ, TEX36, FASTKD2, SLC12A2, ITGB1BP1, CATSPER1, PGK1, PAQR8, TAS2R38, DDX50, BACH2, SYNDIG1, STARD6,
IGF1, ARAP1, FSTL3, MMRN2, LOC100506944, CAPZB, CTRC, HSD17B14, ZNF354B, MAP4K4, OXSR1, MRS2, BCAP31, PSMD1
